Organism: Mus musculus
Source: TargetScan Mouse
Method: predicted from conserved seed matches in 3' UTRs; 8mer sites are usually the strongest, then 7mer-m8 and 7mer-A1

Predicted targets whose best site is 7mer-1a (238):
1110002E22Rik, Abcb7, Abi2, Abl2, Ackr5, Actn1, Adam10, Adam11, Adrb2, Alpk3, Ankrd52, Ap3m1, Arfip1, Asap1, Asb4, Atl2, Atl3, Atp8b1, Atp8b2, Azin1, B4galt5, Bach1, Baz1a, Bbx, Bcl11b,
Bcl2, Bcl6, Bdnf, Bltp3a, Cacna1d, Camsap1, Cand1, Cdyl2, Cecr2, Cep85l, Chd5, Chd9, Chfr, Chic1, Clcf1, Cnst, Cntn2, Cntn4, Cog2, Col25a1, Crk, Csnk2a1, Dcp2, Ddx46, Dennd5b,
Dmd, Doc2a, Dtna, E2f7, Efr3a, Ehbp1, Elavl2, Elfn2, Elmo1, Epg5, Erc2, Etfrf1, Eya2, Faf2, Fam13c, Fam171a1, Fgf10, Flrt1, Fndc3b, Foxo3, Foxp4, Fxr1, Fyn, Gabra5, Gata6,
Gcnt2, Gdnf, Gm5819, Gna13, Golga1, Got2, Gxylt1, Hells, Hipk1, Hipk2, Hoxb3, Hoxb8, Htra3, Ier5, Igf1r, Igf2r, Ipmk, Irs2, Irs4, Irx4, Itga5, Itga9, Itpk1, Kif16b, Kif3a,
Klf11, Klf13, Kmt2d, Larp1, Las1l, Lats2, Lonrf1, Lonrf3, Lpar3, Lrch3, Lrrc39, Mab21l1, Map3k1, Mapre1, Marcks, Mark3, Mbnl1, Mex3c, Micu3, Mov10, Myo9b, N4bp2, Nalf1, Nav3, Ncald,
Nck2, Negr1, Nhej1, Nid1, Notch1, Nr3c1, Nr3c2, Nrbf2, Nrep, Nuak1, Ocln, Onecut2, Orc2, Osbpl8, Ovol2, P4ha1, Pacrgl, Pax9, Pbrm1, Pcgf3, Pdcd10, Pdgfrb, Pdp2, Peli1, Pggt1b,
Phf13, Phldb2, Pi4k2b, Piezo2, Pitx1, Plcb4, Plcg1, Pls1, Pou3f2, Ppp1r18, Ppp3ca, Ppp3cb, Prdm5, Prpf39, Prr5l, Prrg1, Prrx1, Prtg, Psd3, Ptbp3, Ranbp9, Rasal2, Rasgef1a, Rffl, Rims1,
Rnd3, Rnf24, Rps6ka2, Samtor, Satb1, Scaf4, Sec14l2, Sec61a2, Sel1l3, Sgk3, Skil, Slc22a23, Slc35f4, Slc38a1, Slco5a1, Smad1, Snx16, Snx27, Snx29, Socs6, Sorbs2, Ssbp2, Stimate, Strbp, Stx16,
Styx, Surf4, Tbpl1, Tcp11l1, Thbs2, Timm22, Timp2, Tmem245, Tmem53, Tmub2, Tomm70a, Tpm4, Trim23, Trim33, Trp53inp1, Tspan2, Ttc39a, Ube2o, Ube2r2, Unc5d, Unkl, Usp15, Vim, Washc4, Wasl,
Wdfy3, Ybx1, Ywhag, Yy1, Zbtb10, Zbtb11, Zeb2, Zfp36l1, Zfp652, Zfp704, Zfp711, Zic2, Zswim6

Predicted targets whose best site is 7mer-m8 (325):
4921524J17Rik, Acbd4, Acp2, Adam12, Adam22, Adamts3, Adamts9, Adgra2, Adgrl3, Adra2b, Adrb1, Ago2, Ahnak, Akirin1, Amotl1, Ap3s1, Arf4, Arfgef3, Arid3a, Arih1, Arl6ip5, Arl6ip6, Arl8b, Arvcf, Atad2b,
Atp8a2, B3gat2, BC037034, Bcl9, Bcorl1, Bend3, Bmp7, Bsn, Btaf1, Btbd10, Btbd7, Ca10, Calb2, Camk2n2, Caprin1, Cavin2, Cbx2, Ccdc178, Ccdc186, Ccnf, Celf2, Celf5, Cfl2, Chst12, Cit,
Cldn19, Cldnd1, Clec14a, Cnot6, Cog3, Cops7b, Cpeb2, Cpeb3, Cpne5, Cracd, Csmd3, Ctdspl2, Ctnnd2, Cyb5b, Dag1, Dennd10, Dhx40, Dip2b, Dlg5, Dlgap1, Dlk1, Dock4, Dolpp1, Draxin, E2f3,
Ebf2, Ebf3, Eea1, Elavl3, Elavl4, Enox2, Espn, Esrrg, Fa2h, Fam217b, Fbxo28, Fgd6, Fgf20, Fhod3, Fign, Fkbp14, Fkbp3, Flvcr2, Foxa1, Foxg1, Frk, Frmd6, Frmpd1, Frzb, Fubp3,
Fzd2, Gadd45gip1, Gas7, Gclc, Glce, Gmeb1, Golga4, Gpcpd1, Gpd1l, Grb10, Grhl1, Grhl2, Grm5, Gtf2a1, Gtf2h1, Hecw1, Helz, Herc2, Hlf, Hoxa3, Hoxb4, Hspa5, Ier2, Iffo2, Ikzf2,
Il1a, Inhba, Insig2, Insyn2a, Irs1, Isg20l2, Jak1, Jarid2, Kcna4, Kcnb2, Kcnh7, Kcnj3, Kcnmb2, Kctd20, Kctd3, Kctd8, Kif1c, Klf14, Klhl24, Kpna3, Kpna6, Kras, Kremen1, Lrrc58, Lsg1,
Lsmem1, Macroh2a1, Maf, Magi2, Man1b1, Map3k5, Matr3, Mbnl2, Med12l, Meis2, Mettl1, Mosmo, Mta1, Myh10, Myzap, Nap1l3, Ncor2, Nedd4l, Nek4, Neurod6, Nfia, Nfib, Nfyb, Ngf, Nhs,
Niban1, Nipal1, Nkain2, Nktr, Nkx2-1, Nlgn1, Nova1, Nr2f2, Nrbp1, Nrip1, Nrp1, Nsun3, Otud4, Otud7a, Pafah1b2, Panx1, Parp8, Pcdh19, Pcgf5, Pdcd5, Pdcl, Pds5b, Peak1, Peli2, Phf6,
Phip, Plag1, Plcxd2, Plcxd3, Plekho2, Pnn, Pon2, Pou3f4, Pou4f2, Ppargc1a, Ppp1r14c, Prdm1, Prune2, Psen2, Psmd7, Psme3, Ptafr, Ptpn13, Pura, Pus10, Ralgps1, Ranbp10, Rap2c, Raph1, Rarb,
Rasl12, Rc3h2, Rcc2, Reep3, Rev3l, Rfx2, Rgcc, Rgl1, Rgs2, Rlf, Rlim, Rmnd5a, Rnf217, Rnf44, Rock2, Rpa1, Rprd2, Rps6kb1, Rragd, Rwdd4a, Satb2, Sbk1, Scamp1, Septin6, Setd1b,
Setd3, Sgms2, Sik3, Sirt1, Six1, Six4, Skida1, Slc1a2, Slc29a3, Slc35f3, Slc5a11, Slc5a3, Slc6a6, Smim14, Snx30, Sobp, Son, Sorcs3, Spcs3, Sphkap, Ssh1, Ssh2, Susd6, Swt1, Tada2b,
Taf4b, Tcf4, Tcp11l2, Tent4b, Tent5c, Tet1, Tgm2, Tia1, Tmed2, Tmem126a, Tmem229a, Tmod3, Tnfrsf8, Tnpo1, Tram2, Trim24, Trpm3, Tspan33, Tuba4a, Tusc3, Ube2d2a, Ube2d3, Ube2f, Ube2frt, Ube2g1,
Ugt8a, Urm1, Usp14, Usp2, Usp49, Vapa, Vps33a, Wbp1l, Wdr41, Wwtr1, Xpo1, Ybx3, Ywhaz, Zbtb34, Zbtb39, Zcchc14, Zcchc2, Zcchc24, Zdhhc21, Zfhx3, Zfp275, Zfp36l2, Zfp382, Zfp521, Zfyve26

Predicted targets whose best site is 8mer (796):
Nacc2, Rnf144b, Mthfd1l, Eif4a2, Dagla, Ankhd1, Lrrfip2, Arhgef6, Kcnj12, Coq3, Snai1, Rapgef2, Pgm1, Kmt2c, Zbtb41, Dock7, Sox11, Klf8, Has2, Nefl, Rab22a, Scn1a, Mims2, Klhl20, Adra1d,
Dll4, Me1, Map3k2, Lgi1, Htr4, Galnt1, Amer1, Trpm7, Ppp4r4, Nsg1, Hephl1, Slc36a1, Celf1, Ednra, Zfand5, Bnc1, Man1a2, Clock, Plekhh2, Twf1, Sp4, Cmtm4, Fam13a, Gramd2a, Sec62,
Rapgef4, Dimt1, Wdr7, Flvcr1, Rnmt, Cfap36, Nfatc3, Gmnc, Pcnx2, Spen, Tex13b, AI606181, Cadm2, Brd10, Fbxl17, Gzf1, Fam131b, Slc6a9, Hoxd11, Scn9a, Mmd, Pnpla2, Tdg, Celf3, Zfp644,
Edem3, Sptssb, Lamp3, Camta1, Creb3l2, Ptpn2, Galnt7, Fam219b, Gm10742, Rhebl1, C9orf72, Cep170, Map3k21, Rnf2, Lrrk2, Ddx19b, Ksr2, Cd93, Tent5a, Sox4, Klf12, Tfdp1, Rimbp2, Phactr2, Klhdc1,
3110021N24Rik, Cep350, Afap1l2, Gria2, Nf1, Oxtr, Septin7, Kif21b, Naa25, Irf4, Calu, Yod1, Erg, Arid1a, Capn5, Tnik, Nkx2-2, Vav3, Plch1, Rai14, Dnmt3a, Lancl3, Fbxo42, Dcp1a, Mex3b,
Rap1b, Fbxo45, Nr6a1, Sos1, Map3k20, Prss12, Cyria, Sbf1, Atad5, Pawr, Arid5b, Scyl3, Chrdl1, Taok1, Ell2, Ccdc6, Phtf2, Mrpl36, Gabrb1, Gm527, Npy2r, Timp3, Chmp2b, Gnao1, Gnpda1,
Mmp16, Fam124a, Ensa, Pfn2, Polr3e, Foxf2, Runx1, Rassf10, Fam199x, Tnxb, Rab15, Frem2, Sox12, Sypl1, Tasp1, Usp47, Tmod2, Gpr26, Cyb561, Camk2n1, Thrb, Ccdc120, Fap, Adam19, Tmem170b,
St8sia4, Selp, Epc2, Zfp746, Eml1, Etnk2, St8sia6, Rasgrf2, Chrm3, Map3k13, Dennd2c, Calcr, Spidr, Skp2, Micos10, Ip6k3, Amotl2, Rab8a, Sgcb, Larp4, Rps6ka5, Ccn4, Arhgef3, Sdk2, Ypel2,
Fech, Ythdc1, Ankrd12, Lyst, Chst2, Gjc2, Jph4, Gper1, Fosl2, Dgki, Epb41, Mboat1, Srsf7, Large1, Klf10, Rabl6, Dlgap4, Tmem26, Rasa2, Xkr4, Ogfod1, Ell, Baz2b, B3gnt5, Runx2,
Ube2i, Abat, Dstyk, Nagpa, Itga6, Rgs17, Abcc3, Myo5a, Mkrn3, Ube2j1, Sema6d, Csnk1g1, Rfx3, Ddah1, Lcor, Evx2, Chst1, Nrk, Adamts6, P4ha2, Scara5, Galnt3, Orai2, Cblb, Zfp507,
Septin8, Stag2, Igsf3, Atf1, Rab23, Ubn1, Klhl28, Jag2, Anks4b, Dnajc13, Map4k4, Map3k12, Tnrc6b, Myh11, Lrp6, Eaf1, Trio, Nedd4, Hdac9, Septin11, Yaf2, Ccdc71l, Wipf3, Pdzd9, Katnbl1,
Zdhhc20, Cpne8, Marchf4, Spast, Adam9, Dgkz, Snx18, Pde4dip, Lrrc8d, Scn2a, Ap4e1, Rfx6, Pax3, Usp48, Zfc3h1, Wipf1, Extl2, Vps53, Mfap5, Usp45, Zbed4, Vat1l, Sdad1, Camkk2, Suv39h2,
Slc35a5, Slc7a6, Dexi, Vat1, Slc35f1, Cth, Exoc6, Hoxa2, Nus1, Gan, Pex5l, Pheta1, Ccdc117, Ark2c, Kcnc2, Abra, Rhob, Dpysl2, Msi2, Atxn1, Cilk1, Lrfn2, Abl1, Fndc3a, Unc5c,
Dcbld1, Pnkd, Slc35c1, Jdp2, Atp6v1c1, Gtpbp3, Samd8, Proser1, Nr5a2, Ephb2, Zfp608, Eed, Gabrg3, Fubp1, Mlxip, Cmpk2, Pik3cd, Chka, Nr4a2, Nap1l5, Xpr1, Stk39, Ascc3, B3gat1, Cant1,
Cadps, Tmed3, Plxna2, Limch1, Plekhm3, Syngr3, Kctd5, Ppfia2, Pakap, Arb2a, Ttbk1, Lin7c, Etaa1, Kmt2a, Ago1, Traf6, Plagl2, Gpt2, Cacnb2, Atg5, Fhip2a, Setd7, Tmem121b, Cbx8, Cyp24a1,
Mast4, Edc3, Strip1, Nav1, Rbfox1, Rnf122, Tbl1xr1, Ror1, Ceacam2, Usp37, Tro, Tlcd4, Smap1, Lrch2, Piga, Chl1, Wdr82, Mapk8, Brd1, Abca3, Lhx9, Tenm1, Mrtfb, Mat2a, Gpr45,
Grin2a, Rcor1, Aff4, Zfp518a, Eya4, Snx6, Sec24a, Cdca7, Kdm3a, Tmcc1, Pik3r2, Socs1, Plekha6, Bcor, Pgcka1, Katnal1, Mcm3, Galr1, Socs3, Hnrnpd, Bnc2, Neurl1b, Ppargc1b, Lhx1, Ube2v2,
Fbxo32, Garre1, Tvp23b, Sall4, Elovl5, Rasd1, Ttll7, Apba1, Atp2b2, Zbtb44, Maml1, Ccdc97, Lrrc40, Naa11, Tnrc6a, Slc38a7, Ceacam1, Papola, Zfp280b, Znrf1, Neurod1, Cysltr1, Shoc2, Lepr, Kcnn3,
Stox2, Epb41l4b, Arid4a, Eif5a2, Bahd1, Ankrd17, Ccnjl, Sema6b, Txlnb, Parp16, Nol4l, Pitpnc1, Glp1r, Nhlh2, Gm9923, Lpgat1, Rwdd3, Tab3, Cnot9, Mical1, Cbfb, Trim36, Slc7a10, Bdp1, Zfp281,
Prrt2, Mfhas1, Tnrc6c, Rgs8, Ube3c, Ubr5, Tepsin, Arid4b, Slc38a2, Arl10, Mecp2, Eva1c, Eda, Grm3, Hic2, Adgra3, Esco1, Elmod2, Lclat1, Cthrc1, Zc3h14, Erlin1, Pde4d, Bach2, Cdk12,
Cdc37l1, Tmem181a, Mafg, Cars1, Gja1, Ermap, Foxb1, Gtf3c4, Bnip3l, Mybl2, Fst, Pcdh17, Col9a3, Rtn4r, Ap2a1, Prlr, Desi2, Tmeff1, Kctd16, Brap, Sh3pxd2a, Srgap3, Ube2ql1, Tbc1d2b, Pde7a,
Ndel1, Lox, Hnrnpul2, Fam91a1, Wdr44, Dennd11, Tspyl4, Dcun1d1, Scn3b, Slc12a6, Smarcd2, Sema3a, Galnt2, Ypel5, R3hdm1, Slc39a10, Gnai2, Serpine1, Rab4b, Atf7ip2, Pdss1, Pip4k2a, Gmeb2, Rad23b, Reep1,
Acvr1, Gpr63, Atp6v0d1, Slc7a11, Nt5e, Foxd1, Carf, Jakmip2, Lin28b, 9330159F19Rik, Zbtb18, Tent2, Slc38a4, Atp2b1, Fzd3, Brwd1, Zfp148, Cul2, Mfsd6, Dcx, Atosa, Ppp2r1b, Ccnk, Gldc, Pitpnm2,
Actr1a, Ccnt2, Snx8, Zfp418, Ssx2ip, Otp, Fnip2, Ednrb, Rab38, Rnf157, Gpr157, Pdzrn3, Ntng1, Clrn1, Col6a6, Mzt1, Ppp1r9a, Rora, Slc35a3, Asb3, Irf1, Ptgfrn, Crkl, Tbc1d10b, Mef2d,
Ubn2, Gskip, Stk35, Nufip2, Cpsf6, Gigyf1, Rab27b, Mttp, Ide, Kcnip4, Zdhhc17, Larp1b, Dact1, 6430571L13Rik, Polr3g, Gli2, Slc9a8, Tmed10, Eml4, Cep41, Dio2, Rasa1, Siah2, Stxbp5, Dgkq,
Zbtb7a, Glcci1, Pptc7, Pip4k2b, Rfx7, Camk2d, Prkaa2, Nmi, Lmbr1l, Ccdc43, Chd7, Cep170b, Hoxa1, Nrxn3, Grpel2, Celsr3, Stx2, Vip, Atp8a1, Per2, Ino80d, Nhsl3, Prickle1, Mcf2l, Rimklb,
Tenm3, Ppp3r1, Dsc2, Braf, Marchf6, Ado, Nfam1, Trps1, Nudt5, Nadk, Omg, Gfpt2, Stc1, Arfgef1, Slc41a2, Fbxo34, Rarg, Lin28a, Plxnc1, Becn1, Klf9, Pgp, Tor1b, Vps26b, Ppid,
B4galt6, Cop1, Tbx22, Chn1, Tmem87a, Ptpn4, Gpr149, Nrg3, Rnf220, Ppp1r12a, Sack1f, Papolb, Itga8, Mbnl3, Wdr26, Plk2, Stim2, Ptp4a1, Ddit4, Sec23a, Samd4, Abcg5, Lmln, Stat3, A930009A15Rik,
Rubcnl, Zc3h15, Bcl2l13, Tulp4, Csnk1a1, Nfat5, Epb41l3, Capza1, Vkorc1l1, Pank3, Fam110b, Mier2, Haus4, Vamp3, Glt1d1, Lnpk, Mdm4, Tcf7, Snapin, Rasgef1b, Sox9, Bcl2l11, Trip12, Armh3, Josd1,
Sh3rf1, Cpeb4, Ccne2, Jade3, Gatm, Avl9, Snap47, D630045J12Rik, Sh2b3, Carnmt1, Gtpbp8, Mbtps2, Lpp, Actc1, Pcdh20, Rrad, Tbc1d15, Kctd7, Itsn1, Cry2, Ythdf3, Setd5, Capn7, Efna3, Hycc2,
Stac, Cdh20, Ano4, Brwd3, Fbxl20, Abcd2, Asxl3, Pnisr, Cbx7, Lhx8, Vopp1, Fam43a, Rbm25, Mtdh, Lifr, Rrp12, Gm20388, Slc49a4, Dcun1d3, Rab32, Plxna1, Scn3a, Dpy19l1, Col13a1, Drd1,
Necap1, Gda, Bean1, Plppr4, Mier3, Ptpn21, Rev1, Ksr1, Hoxa11, Adra2a, Acap2, Magi3, Celf4, Snx33, Pknox2, Lrrc17, Pxn, Slc30a4, Tmem121, Gigyf2, Picalm

microRNA family: miR-30-5p/384-5p
